# Mantle cell lymphoma

Organism: Homo sapiens
Source: Enrichr library Rare Diseases GeneRIF Gene Lists
Set type: genes associated with a disease
Resource: https://www.ncbi.nlm.nih.gov/gene/about-generif

Genes (287):
ABCB1, ABCG2, ADAM10, AICDA, AKAP13, AKT1, ALOX5, APTX, AR, ARHGAP24, ARHGAP29, ATM, ATR, AURKA, AURKB, BACH2, BAK1, BAX, BCL10, BCL2, BCL2L1, BCL2L11, BCL2L2, BCL3, BCL6,
BIK, BIRC2, BIRC3, BIRC5, BMI1, BMP7, BRCA1, BRCA2, BRINP1, BTK, BTLA, CALB2, CARD11, CASP3, CCDC50, CCL19, CCND1, CCND2, CCND3, CCNK, CCR6, CD160, CD19, CD1D, CD200,
CD22, CD27, CD274, CD276, CD38, CD44, CD5, CD52, CD74, CD79A, CD79B, CD83, CD99, CDC42BPA, CDK2, CDK4, CDK6, CDKN1A, CDKN1B, CDKN2A, CDKN2B, CEBPA, CHEK1, CHEK2, CHUK,
CKS1B, CLLU1, CLPTM1L, CLU, CNR1, CSNK2A1, CSNK2A2, CSNK2B, CT45A1, CTNNB1, CX3CR1, CXCL12, CXCL13, CXCR4, CXCR5, DBN1, DLEU1, DLEU2, E2F1, EZH1, EZH2, FADD, FBXO25, FCER2, FCGR2A,
FCGR3A, FCRL4, FMOD, FOXO1, FOXO3, G6PD, GLI1, GPER1, GSK3B, GSTP1, H2AX, HAX1, HDAC3, HDAC6, HIF1A, HILPDA, IGF1R, IGF2BP3, IGH, IGL, IKBKB, IL10, IL12A, IL12B, IL12RB2,
IL18, IL21, IL3RA, IL4, IL6, IRF8, ITGA2B, ITGAE, ITGAX, ITGB1, ITGB3, JAM3, KDM1A, KDM5B, KIT, KLF9, KLHL6, LCK, LEF1, LMO2, LTA, LYN, MALAT1, MALT1, MAP3K14,
MAP3K7, MCL1, MDM2, MDM4, MEF2B, MIR129-2, MIR155, MIR15A, MIR15B, MIR16-1, MIR16-2, MIR17, MIR17HG, MIR181A2, MIR18B, MIR20A, MIR223, MIR26A1, MIR29A, MIR548M, MKI67, MLH1, MME, MNDA, MS4A1,
MS4A4A, MSH2, MTAP, MTOR, MYC, MYCN, MYD88, NFATC2, NFKB1, NFKBIE, NME1, NOD2, NOS2, NOTCH1, NOTCH2, NR4A1, NUCLEOLIN, OTX1, PAG1, PARP1, PAX5, PBK, PDCD1LG2, PDE7B, PDGFA,
PDZK1IP1, PER2, PIK3CA, PIK3CB, PIK3CD, PIK3CG, PIM1, PLSCR1, PMAIP1, PMS1, POLM, PRAME, PRDM1, PRELP, PRKAB1, PRKCB, PRKCD, PRMT5, PTEN, PTGS2, PTK2, PTPN6, PTPRC, PTPRJ, RAC1,
RAF1, RASGRP1, RASSF1, RB1, RELA, RGS13, ROBO1, ROCK1, ROR1, ROR2, RRM2, S1PR1, SERPINA9, SETMAR, SHH, SIRT1, SIRT3, SKP2, SLC29A1, SOCS1, SOCS3, SOX11, SOX12, SOX4, SPN,
STAT3, SUZ12, SYK, TCL1A, TERT, TFDP1, TGM2, TLR4, TLR5, TNF, TNFAIP2, TNFAIP3, TNFRSF10A, TNFRSF10B, TNFRSF13B, TNFRSF13C, TNFRSF14, TNFRSF9, TNFSF10, TNFSF13B, TNFSF9, TOP2A, TP53, TTK, TUBB3,
UBR5, USP2, USP24, USP9X, VEGFA, WEE1, WNT10A, WNT3, WT1, XIAP, XPO1, ZAP70
